Set: GPR89A IDG ionchannel ARCHS4 coexpression
Species: Homo sapiens
Database: Enrichr library ARCHS4 IDG Coexp
Set type: genes whose expression correlates most with the named gene across public RNA-seq samples
Resource: http://amp.pharm.mssm.edu/archs4

Genes (299):
PUM3, ANKRD36, ROPN1, ELAC1, HMGB1P16, ANKRD35, XG, ALG11, RP11-1084A12.1, ADIPOR2, MRPL14, TOMM5, RP11-109N23.6, OR2A9P, CASP8AP2, DCAKD, C1QTNF2, ZNF232, BRIX1, XKR5, PLXNA3, SLC35D4, CACUL1, NAPG, LSM12,
RP11-405L18.4, MRPL40P1, MRPL55, ARMCX5, LHFPL5, C1orf52, UQCRC1, NBPF10, RP11-229M1.2, CHEK2, VPS29, CCNC, CTC-287O8.1, KDM5A, CSTF1, CCNJL, LCLAT1, TPR, NDUFAF4, PEDS1, WBP2NL, OSTCP1, SPRING1, PNPO, HOXB4,
TLL2, RP11-113C12.4, C2orf92, SRPRB, TBX19, ITFG2, TAF9, PRDX3, PWP1, PATJ, RP11-75A9.3, CENPL, ANKRD20A2P, KRT8P41, BMS1P17, TGIF1, PCDHB6, THEM4, LLPH, TRAP1, PTGR2, RP11-478B9.2, MAN1B1, PIGP, CTTNBP2NL,
ANP32E, TOMM22, HHIPL2, FTH1P25, RP4-612C19.1, NR2C2AP, UBE2N, CACYBP, RP11-713H12.2, RP11-456N14.6, LSM3, NOP16, HAUS1, MMADHC, GTF3C6, PMS2P7, FBXO25, MRPL53, MRPS18C, RP11-74M13.4, PCDHB1, ERGIC2, LINC02210, RP11-460E7.8, UAP1L1,
LYSMD1, FAM133B, NBPF14, RPA3, DUX4L37, CEP83, PSMB6, TAS2R12P, MAGEA9B, RP11-29H23.5, MORF4L1, CTD-2542C24.2, BLACE, KB-1980E6.2, RNLS, MRPL13, RP1-308E4.1, SIRAL2, TSPAN16, TMEM117, C1orf167, ATP13A5, TRPS1, ZNF708, SSPOP,
CTB-95D12.1, AC090094.1, TIMM17A, PMS2P10, TASP1, NAA25, SLC25A24P1, BMS1P1, NBPF19, TOR1AIP2, RANP8, CNPY2, RAD50, KLF8, ROCK2, AC074338.4, OR6R2P, TEFM, RRP15, ZNG1F, CPLX4, USP50, SSBP1, KRT18P5, DEFB109A,
PARK7, PPIL3, MTCYBP21, KCNC4, TMC3, NOP58, SUMO1, PRR5-ARHGAP8, CDKAL1, SNRPA1, XPO6P1, RPS3AP3, SNRPE, SRSF7, RP11-167N4.4, RP4-635A23.4, KLK8, AC092881.1, DOCK6, PCDHGA6, AC005077.8, PSMA3, NBPF6, ANAPC15, KRT18P17,
IRX5, RO60, POP5, PARPBP, KIF16B, SRSF3, MPHOSPH10, UBAP2, MRPS21, AUP1, LDHAL6CP, RP11-162G10.1, TBL1XR1, INSR, FRK, INSL6, STAC2, HIKESHI, SLC25A5P1, FAM238A, PSMG3, CDC123, STRC, CSNK1A1, SAR1A,
FAHD2B, TMEM209, TDRD10, RPF2, FAM234A, GPHRB, BCLAF3, SLC25A17, SPIDR, EXOSC8, PHETA2, CTD-2301A4.3, EIF4E, FAM86MP, PSMB5, ANKRD20A3P, TGDS, DPH6, ZMYM5, RPP30, NVL, MMS22L, EIF2S1, PSMA2, RP11-93K22.1,
ZNF829, ARID4B, CCDC138, NSL1, DELEC1, TIMM23, TPTE2P2, SPDYE8, TSACC, HTR3B, FBXO31, TPTEP1, ARID4A, CLK2, RP11-421K23.1, MRPS17, CNIH4, TRBV5-1, PAK1IP1, RAN, ADCY10P1, NDUFA9, PSMD12, ZNF37A, IAH1,
SNRPG, STAG3L2, TRAJ3, EEF1E1, RP11-83A24.1, SUPT16HP1, EIF2B3, TRIAP1, BMS1, DHX35, ANKRD36B, DCAF13, SPDYE9, PCDHA12, PLA2R1, IGFL2, NIFK, H2AZ1, SERBP1P3, RP11-689J19.1, ZNF512B, SMYD3, ANKRD62P1, DAP3, LRTOMT,
GSTT4, MROH6, ZNF451, RP1-223H12.5, NHP2, DPM1, MINDY1, MED6, OSTC, RNF2, MRPL42, FABP5P3, C14orf119, WDR12, MRPL39, C18orf54, MAU2, FOXH1, ITGA10, OR2A20P, PRPF40A, POMP, HAUS7, CTD-3006G17.2
